Organism: Homo sapiens
Source: Harmonizome dataset HuGE Navigator Gene-Phenotype Associations
Set type: phenotype
Association: gene-phenotype associations by automated GWAS curation
Measurement: genetic association by text-mining

Genes (31):
TNF NR3C1 PTX3 CFB ABO TLR4 GSTP1 HMOX1 DEFB1 HFE IL10 SLC9A3 GSTT1 ABCC1 MASP2 MASP1 CFTR SLC26A9 C3 FCGR2A FUT2 SERPINA1 CD14 MBL2 FCN2
NOS1 GSTM1 FCN1 FUT3 TGFB1 SLC6A14

Gene set: Pseudomonas Infections
Infections with bacteria of the genus PSEUDOMONAS. (Experimental Factor Ontology, EFO_0001076)
